Organism: Homo sapiens
Source: Enrichr library Rummagene transcription factors
Set type: gene sets mined from supplementary tables of open-access papers
Resource: https://rummagene.com/

Genes (10):
GATA1 NFYB MTA3 TRIM28 STAT5A RFX5 SP4 E2F4 IRF1 ETS1

Gene set: PMC7426400-Data Sheet 1.docx-21-CEBPB CEBPB
Study: PMC7426400
